GSTCD
Homo sapiens, miEAA, miRTarBase mature

microRNAs (41):
hsa-miR-1224-3p, hsa-miR-1245a, hsa-miR-1250-3p, hsa-miR-1260a, hsa-miR-1260b, hsa-miR-129-5p, hsa-miR-132-3p, hsa-miR-148b-3p, hsa-miR-153-5p, hsa-miR-1827, hsa-miR-2467-3p, hsa-miR-3129-3p, hsa-miR-3613-3p, hsa-miR-3678-3p, hsa-miR-377-5p, hsa-miR-3929, hsa-miR-4257, hsa-miR-4478, hsa-miR-4649-3p, hsa-miR-4668-5p, hsa-miR-4722-5p, hsa-miR-4768-3p, hsa-miR-4804-3p, hsa-miR-485-5p, hsa-miR-5004-3p,
hsa-miR-500a-5p, hsa-miR-532-3p, hsa-miR-5583-5p, hsa-miR-6086, hsa-miR-6513-3p, hsa-miR-665, hsa-miR-6746-5p, hsa-miR-6749-3p, hsa-miR-6771-5p, hsa-miR-6808-5p, hsa-miR-6884-5p, hsa-miR-6893-5p, hsa-miR-7160-5p, hsa-miR-7850-5p, hsa-miR-8079, hsa-miR-940
